Organism: Homo sapiens
Source: Enrichr library Rummagene transcription factors
Set type: gene sets mined from supplementary tables of open-access papers
Resource: https://rummagene.com/

Genes (97):
COL20A1 CYP2C19 CRISPLD2 SLC6A20 ARMH1 MEIG1 ARHGAP4 PTAFR EFCAB5 STX1B SCNN1A MGAM2 ANPEP CPNE5 FCMR DMGDH SLC4A1 TF STAG3 DNAI1 RASGRP2 C2 FOSL1 GOLGA7B TINCR
PTGER3 CYP2C9 ITGA10 CD14 GPR83 CASS4 MYCBPAP RHEBL1 PRR18 GFAP LRRC46 CARD6 KCNJ9 LRRC43 LY6G5C PDE6G APOE TNXA ARL9 OPRL1 LIF NCKAP1L TAC3 B3GNT7 PTGS1
TNXB GSAP PLA2G4C SEMA3B DRC11L GAL3ST1 CNR2 MOBP FOS ETV5 TAPBP MAFF DGKI NWD1 CLCN1 ITPKB DRC5 SACK1C DEGS2 MX2 IRF4 CD38 P2RX6 ALLC NPC1L1
LTA TTN NIBAN3 FAM184B LSMEM2 PKD1L1 CCDC116 ETV4 CYP2C18 KLF8 POU3F4 RHOH IQCN ITGAM MGAM MX1 PTPN6 MARCHF1 PPEF2 PLAC8 KRTDAP SPEM3

Gene list: PMC9558712-Data Sheet 2.xlsx-POU3F4 WT Vs CTRL-Unnamed 0 POU3F4
Study: PMC9558712
